# Acute Myelomonocytic Leukemia

Organism: Homo sapiens
Source: Harmonizome dataset DisGeNET Gene-Disease Associations
Set type: disease
Association: gene-disease associations curated from genetic association studies
Measurement: genetic association by data aggregation from genome-wide association and other genetic association studies

A pediatric acute myeloid leukemia involving both myeloid and monocytoid precursors. At least 20% of non-erythroid cells are of monocytic origin. (Human Phenotype Ontology, HP_0004820)

Genes (98):
ABL1 ACHE ADIPOQ AHR ALK ATM BCR CBFB CCND3 CD14 CD19 CD34 CD38 CD6 CDC25A CEBPA CEBPZ CHRM3 CREBBP CSF1 CSF1R CSF2 CSF3 CXCR4 CYBB
DERL1 DHFR DNMT3A EIF4E ETS1 EVPL FANCB FCGR1A FGFR1 FLNA FLT3 FN1 FUT4 GATA2 HLA-DMB HOXA9 HOXC13 HOXC5 HOXD11 HSPB1 HSPB2 HSPB3 IGF1 ITGAM KAT6A
KIT KMT2A KNL1 LILRB4 MAPK1 MCL1 MDM2 MLLT10 MLLT11 MMP9 MNX1 MPO MUC1 MYB MYH11 NCF1 NCOA2 NOTCH1 NPM1 NRAS NSD1 NUP98 OPN1LW PAG1 PCBP4
PDK1 PLSCR1 PRDM16 PRG4 PTK2B PTPN11 RANBP2 RET RUNX1 RUNX1T1 RUNX2 SAMD9L SEPTIN6 SEPTIN9 SETBP1 SIRPA SLC29A2 TFRC TH TMEM132D TNF TP53 WDR76

Link: https://www.disgenet.org/browser/0/1/0/C0023479
